# Enhanced Contextual Conditioning Behavior (MP:0009453)

Organism: Mus musculus
Source: Enrichr library KOMP2 Mouse Phenotypes 2022
Set type: genes associated with a phenotype
Resource: https://www.mousephenotype.org/

Genes (10):
Cacna2d1, Cartpt, Dele1, Marchf3, Ms4a4a, Plaat5, Serac1, Sox2, Tmem225, Tmtc2
